lipid storage disease
Danio rerio, Alliance of Genome Resources disease annotations

A lysosomal storage disease that involves the accumulation of harmful amounts of lipids (fats) in some of the body's cells and tissues.

Identifier: DOID:9455
Synonyms: inborn lipid storage disorder; lipidoses; Lipidosis; lipoidosis; lipoid storage diseas; steatosis
Parent terms: is a lipid metabolism disorder; is a lysosomal storage disease
Child terms with annotated genes: Farber lipogranulomatosis (2); Chanarin-Dorfman syndrome (2); lysosomal acid lipase deficiency (2); mucolipidosis (13); Siddiqi syndrome (2); Sjogren-Larsson syndrome (8); neuronal ceroid lipofuscinosis (35); sphingolipidosis (39); xanthomatosis (2); steatotic liver disease (345)
Further genes annotated only to more specific terms: 426
Evidence codes: IEA electronic annotation; TAS traceable author statement

Associated genes (4):
- srebf1 (sterol regulatory element binding transcription factor 1): marker via orthology, IEA based on Srebf1 (Rno)
- srebf2 (sterol regulatory element binding transcription factor 2): marker via orthology, IEA based on Srebf2 (Rno)
- arv1 (ARV1 fatty acid homeostasis modulator): implicated via orthology, IEA based on ARV1 (Sce)
- slc7a3a (solute carrier family 7 member 3a): implicated, TAS (ihb202Tg) PMID:25130427
